Organism: Caenorhabditis elegans
Source: Alliance of Genome Resources curated wild-type expression

Genes expressed here (1):
- seb-3 (G_PROTEIN_RECEP_F2_4 domain-containing protein): (Nematoda Life Stage, in situ reporter) PMID:27321013

Further genes annotated to more specific terms (39):
ceh-13, cho-1, dmd-3, bbs-8, ins-2, ldb-1, eat-20, atp-2, sin-3, ram-5, mab-7, che-2, osm-5, ida-1, mab-21, pkd-2, flp-17, stam-1, nphp-1, unc-17, arl-13, klp-6, bbs-5, lov-1, mab-23,
sop-3, flp-5, nphp-4, arl-6, unc-130, mab-3, mec-6, osm-12, osm-9, bbs-1, bbs-2, cwp-5, che-13, mab-20

Structure: ray 1
male sensory organ, most anterior.
Identifier: WBbt:0006942
Parent terms: is a ray
Child terms with annotated genes: ray 1 right (39); ray 1 left (39)
